GO Biological Process Annotations 2023
Organism: Homo sapiens
Source: Harmonizome
curated annotations of genes with biological processes

MAPK15, PREB, SAR1A, SAR1B (regulation of COPII vesicle coating)
HPRT1, PRPS1, SORD (hypoxanthine metabolic process; The chemical reactions and pathways involving hypoxanthine, 6-hydroxy purine, an intermediate in the degradation of adenylate. Its ribonucleoside is known as inosine and its ribonucleotide as inosinate. (Gene Ontology, GO_0046100))
ANGPT1, ANGPT2, TEK (Tie signaling pathway; The series of molecular signals generated as a consequence of a Tie protein (a receptor) binding to one of its physiological ligands (an angiopoietin). (Gene Ontology, GO_0048014))
APOE, DLG4, NLGN1, SHANK3 (glutamate receptor clustering)
CHRNB2, GDNF (positive regulation of dopamine secretion; Any process that activates or increases the frequency, rate or extent of the regulated release of dopamine. (Gene Ontology, GO_0033603))
MACROH2A1, PHF1, PHF8 (regulation of rDNA heterochromatin formation; Any process that modulates the rate, frequency, or extent of the repression of transcription of ribosomal DNA by altering the structure of chromatin. (Gene Ontology, GO_0061187))
CTSL, RSAD2, TOX (CD4-positive, alpha-beta T cell differentiation; The process in which a relatively unspecialized T cell acquires specialized features of a mature CD4-positive, alpha-beta T cell. (Gene Ontology, GO_0043367))
BMPR1A (positive regulation of cardiac ventricle development)
CST3 (negative regulation of blood vessel remodeling; Any process that decreases the rate, frequency or extent of blood vessel remodeling, the reorganization or renovation of existing blood vessels. (Gene Ontology, GO_0060313))
NEU3, UBQLN2, UNC119 (negative regulation of clathrin-dependent endocytosis; Any process that stops, prevents or reduces the frequency, rate or extent of clathrin-mediated endocytosis. (Gene Ontology, GO_1900186))
MEF2C, TBX2 (muscle cell fate determination; The cell fate determination process in which a cell becomes capable of differentiating autonomously into a muscle cell regardless of its environment; upon determination, the cell fate cannot be reversed. (Gene Ontology, GO_0007521))
ACVR1, GATA5, TGFB2, TGFBR2 (endocardial cushion fusion)
NLGN3, PTEN (rhythmic synaptic transmission; Any process involved in the generation of rhythmic, synchronous synaptic inputs in a neural circuit. (Gene Ontology, GO_0060024))
BMPR1A, BMPR2, HEY2, TBX20, TGFBR2 (tricuspid valve development; The progression of the tricuspid valve over time, from its formation to the mature structure. (Gene Ontology, GO_0003175))
HM13 (regulation of heme oxygenase activity)
PCYOX1 (prenylcysteine metabolic process; The chemical reactions and pathways involving prenylcysteine, 3-methyl-2-buten-1-yl-cysteine, a derivative of the amino acid cysteine formed by the covalent addition of a prenyl residue. (Gene Ontology, GO_0030329))
IL4I1 (tryptophan catabolic process to indole-3-acetate)
GOLGA2 (meiotic spindle assembly; The aggregation, arrangement and bonding together of a set of components to form the spindle that contributes to the process of meiosis. (Gene Ontology, GO_0090306))
WRAP53 (telomere formation via telomerase; The addition of telomeric repeats to a non-telomeric double-stranded DNA end by telomerase. (Gene Ontology, GO_0032203))
CD47, CR1, SLC17A9 (ATP export)
FOXJ1 (positive regulation of central tolerance induction; Any process that activates or increases the frequency, rate, or extent of central tolerance induction. (Gene Ontology, GO_0002648))
CBLN1, GRID2, KNDC1, OPHN1, PROX1 (cerebellar granule cell differentiation; The process in which neuroblasts acquire specialized structural and/or functional features that characterize the mature cerebellar granule cell. Differentiation includes the processes involved in commitment of a neuroblast to a granule cell fate. A granule cell is a glutamatergic interneuron found in the cerebellar cortex. (Gene Ontology, GO_0021707))
ANAPC1, ANAPC2, CDC23, CDC27, TACC3 (metaphase/anaphase transition of mitotic cell cycle; The cell cycle process in which a cell progresses from metaphase to anaphase during mitosis, triggered by the activation of the anaphase promoting complex by Cdc20/Sleepy homolog which results in the degradation of Securin. (Gene Ontology, GO_0007091))
GAA, IDUA, TREH (disaccharide metabolic process; The chemical reactions and pathways involving any disaccharide, sugars composed of two monosaccharide units. (Gene Ontology, GO_0005984))
ATP13A2, CD34, COPS5, RAB11A, RAB27A (extracellular exosome biogenesis)
NLRP12 (regulation of Toll signaling pathway; Any process that modulates the frequency, rate or extent of the Tl signaling pathway. (Gene Ontology, GO_0008592))
CFLAR, TMEM182 (negative regulation of myoblast fusion; Any process that stops, prevents or reduces the frequency, rate or extent of myoblast fusion. (Gene Ontology, GO_1901740))
PPIA, TRIM44 (negative regulation of protein K48-linked ubiquitination)
ADGRG6, EGR2, ERBB3, GPC1, NF1 (Schwann cell differentiation; The process in which a relatively unspecialized cell acquires the specialized features of a Schwann cell. Schwann cells are found in the peripheral nervous system, where they insulate neurons and axons, and regulate the environment in which neurons function. (Gene Ontology, GO_0014037))
NUDT11, NUDT3, NUDT4, NUDT9 (diadenosine pentaphosphate catabolic process)
